GOBP_REGULATION_OF_LYSOSOME_ORGANIZATION
Mus musculus, MSigDB 2026.2.Mm, GO biological process

regulation of lysosome organization

Exact source: GO:1905671

Members (18):
Igtp, Fnip1, Mcoln1, Becn1, Sting1, Spns1, Irgm1, Gabarap, Mtor, Grn, Laptm4b, Trex1, Ppp3cb, Ywhaz, Tmem106b, Irgm2, Flcn, Tfeb
